# 1,8,9-Trihydroxyanthracene

Organism: Homo sapiens
Source: DSigDB
Evidence: text mining of abstracts

Genes named with it (1):
- LDHA (lactate dehydrogenase A): PMID 20850910, 20828887, 24964246, 20452101, 22944332
